Organism: Sus scrofa
Source: Gene Ontology annotations
Aspect: molecular function
Evidence codes: IEA electronic annotation; ISS sequence or structural similarity

Genes annotated directly (2):
- VDAC2 (voltage dependent anion channel 2): enables, ISS (has input chloride; has input potassium(1+))
- VDAC1 (voltage dependent anion channel 1): enables, ISS (has input chloride; has input potassium(1+))

Genes annotated directly: enables, IEA (7):
- CACNA1H
- CALHM1 (calcium homeostasis modulator 1)
- CALHM3 (calcium homeostasis modulator 3)
- F1STT1
- KCNQ2
- KCNQ3
- TMEM37 (transmembrane protein 37)

Further genes annotated to more specific terms (150):
- A0A5G2RAL2
- A0A8W4FDY7
- A0A8W4FG15
- A0A8W4FKB8
- CACHD1 (cache domain containing 1)
- CACNA1A
- CACNA1B
- CACNA1C
- CACNA1D
- CACNA1E
- CACNA1F
- CACNA1G
- CACNA1I
- CACNA1S
- CACNA2D1
- CACNA2D2
- CACNA2D3
- CACNA2D4
- CACNB1
- CACNB2
- CACNB3
- CACNB4
- CACNG1
- CACNG2
- CACNG3
- CACNG4
- CACNG5
- CACNG7
- CACNG8
- CATSPER1 (cation channel sperm associated 1)
- CATSPER2 (cation channel sperm associated 2)
- CATSPER3 (cation channel sperm associated 3)
- CLCN1
- CLCN2
- CLCN4
- CLCN5
- CLCN6
- CLCNK
- CNGA2 (cyclic nucleotide gated channel subunit alpha 2)
- CNGA4 (cyclic nucleotide gated channel subunit alpha 4)
- DDX23 (DEAD-box helicase 23)
- F1SSK0
- GPHRA (golgi pH regulator A)
- GRIN1 (glutamate ionotropic receptor NMDA type subunit 1)
- GRIN2A (glutamate ionotropic receptor NMDA type subunit 2A)
- GRIN2B (glutamate ionotropic receptor NMDA type subunit 2B)
- GRIN2C (glutamate ionotropic receptor NMDA type subunit 2C)
- GRIN2D (glutamate ionotropic receptor NMDA type subunit 2D)
- GRIN3A (glutamate ionotropic receptor NMDA type subunit 3A)
- GRIN3B (glutamate ionotropic receptor NMDA type subunit 3B)
- HCN1 (hyperpolarization activated cyclic nucleotide gated potassium channel 1)
- HCN2 (hyperpolarization activated cyclic nucleotide gated potassium and sodium channel 2)
- HCN3 (hyperpolarization activated cyclic nucleotide gated potassium channel 3)
- HCN4 (hyperpolarization activated cyclic nucleotide gated potassium channel 4)
- HVCN1 (hydrogen voltage gated channel 1)
- KCNA1
- KCNA10
- KCNA2
- KCNA3
- KCNA4
- KCNA5
- KCNA6
- KCNA7
- KCNAB1
- KCNAB2
- KCNAB3
- KCNB1
- KCNB2
- KCNC1
- KCNC2
- KCNC3
- KCNC4
- KCND1
- KCND2
- KCND3
- KCNE1
- KCNE2
- KCNE3
- KCNE4
- KCNE5
- KCNF1
- KCNG1
- KCNG2
- KCNG3
- KCNG4
- KCNH1
- KCNH2
- KCNH3
- KCNH4
- KCNH5
- KCNH6
- KCNH7
- KCNH8
- KCNJ1 (potassium inwardly rectifying channel subfamily J member 1)
- KCNJ10 (potassium inwardly rectifying channel subfamily J member 10)
- KCNJ11 (potassium inwardly rectifying channel subfamily J member 11)
- KCNJ12 (potassium inwardly rectifying channel subfamily J member 12)
- KCNJ13 (potassium inwardly rectifying channel subfamily J member 13)
- KCNJ14 (potassium inwardly rectifying channel subfamily J member 14)
- KCNJ15 (potassium inwardly rectifying channel subfamily J member 15)
- KCNJ16 (potassium inwardly rectifying channel subfamily J member 16)
- KCNJ2 (potassium inwardly rectifying channel subfamily J member 2)
- KCNJ3 (potassium inwardly rectifying channel subfamily J member 3)
- KCNJ4 (potassium inwardly rectifying channel subfamily J member 4)
- KCNJ5 (potassium inwardly rectifying channel subfamily J member 5)
- KCNJ6 (potassium inwardly rectifying channel subfamily J member 6)
- KCNJ8 (potassium inwardly rectifying channel subfamily J member 8)
- KCNJ9 (potassium inwardly rectifying channel subfamily J member 9)
- KCNK1 (potassium two pore domain channel subfamily K member 1)
- KCNK10 (potassium two pore domain channel subfamily K member 10)
- KCNK12 (potassium two pore domain channel subfamily K member 12)
- KCNK13 (potassium two pore domain channel subfamily K member 13)
- KCNK16 (potassium two pore domain channel subfamily K member 16)
- KCNK17 (potassium two pore domain channel subfamily K member 17)
- KCNK3 (potassium two pore domain channel subfamily K member 3)
- KCNK4 (potassium two pore domain channel subfamily K member 4)
- KCNK5 (potassium two pore domain channel subfamily K member 5)
- KCNK6 (potassium two pore domain channel subfamily K member 6)
- KCNK7 (potassium two pore domain channel subfamily K member 7)
- KCNK9 (potassium two pore domain channel subfamily K member 9)
- KCNMA1 (potassium calcium-activated channel subfamily M alpha 1)
- KCNN3 (potassium calcium-activated channel subfamily N member 3)
- KCNQ1
- KCNQ4
- KCNQ5
- KCNS1
- KCNS2
- KCNS3
- KCNT2 (potassium sodium-activated channel subfamily T member 2)
- KCNV1
- KCNV2
- LRRC26 (leucine rich repeat containing 26)
- LRRC3 (leucine rich repeat containing 3)
- LRRC38 (leucine rich repeat containing 38)
- LRRC3C (leucine rich repeat containing 3C)
- LRRC52 (leucine rich repeat containing 52)
- LRRC55 (leucine rich repeat containing 55)
- OPRM1 (opioid receptor mu 1)
- PKD2 (polycystin 2, transient receptor potential cation channel)
- RYR1 (ryanodine receptor 1)
- SCN2B
- SLC17A3 (solute carrier family 17 member 3)
- SNAP25 (synaptosome associated protein 25)
- TMC1 (transmembrane channel like 1)
- TMC2 (transmembrane channel like 2)
- TMC4 (transmembrane channel like 4)
- TMEM43 (transmembrane protein 43)
- TPCN2 (two pore segment channel 2)
- TSPOAP1 (TSPO associated protein 1)
- VDAC3 (voltage dependent anion channel 3)

GO term: voltage-gated monoatomic ion channel activity
Enables the transmembrane transfer of an ion by a voltage-gated channel. An ion is an atom or group of atoms carrying an electric charge by virtue of having gained or lost one or more electrons. A voltage-gated channel is a channel whose open state is dependent on the voltage across the membrane in which it is embedded.
Identifier: GO:0005244
Synonyms: voltage gated ion channel activity; voltage-dependent ion channel activity
Parent terms: is a monoatomic ion channel activity; is a voltage-gated channel activity
Child terms with annotated genes: NMDA glutamate receptor activity (7); voltage-gated monoatomic anion channel activity (14); voltage-gated monoatomic cation channel activity (135); voltage-gated monoatomic ion channel activity involved in regulation of presynaptic membrane potential (3); voltage-gated monoatomic ion channel activity involved in regulation of postsynaptic membrane potential (2)
